Organism: Arabidopsis thaliana
Source: Gene Ontology annotations (part 2 of 3)
Aspect: biological process
Further genes annotated only to more specific terms: 474
Evidence codes: IBA biological aspect of ancestor; IDA direct assay; IEA electronic annotation; IEP expression pattern; IGI genetic interaction; IMP mutant phenotype; IPI physical interaction; ISS sequence or structural similarity; TAS traceable author statement

Genes annotated directly, continued:
- RR22: acts upstream of or within, TAS PMID:12068096
- MYB96: acts upstream of or within, TAS PMID:11118137 | involved in, IEA
- AT4G00390: acts upstream of or within, TAS PMID:12535344 | involved in, IEA
- RR23: acts upstream of or within, TAS PMID:12068096 | involved in, IBA
- IDD14: acts upstream of or within, TAS PMID:11118137 | involved in, IEA
- AT1G76350: acts upstream of or within, TAS PMID:11118137
- SCL3: acts upstream of or within, TAS PMID:11118137 | involved in, IBA
- AT5G10970: acts upstream of or within, TAS PMID:11118137
- FKF1: acts upstream of or within, IDA PMID:17872410
- AT1G68360: acts upstream of or within, TAS PMID:11118137
- AT3G61950: acts upstream of or within, TAS PMID:11118137 | involved in, IEA
- DOF6 (Dof-type zinc finger DNA-binding family protein): acts upstream of or within, TAS PMID:11118137 | involved in, IEA; IBA
- MYB110: acts upstream of or within, TAS PMID:11118137 | involved in, IBA; IEA
- RR16: acts upstream of or within, TAS PMID:12068096 | involved in, IBA
- SR1: acts upstream of or within, TAS PMID:12218065 | involved in, IEA
- HAM4: acts upstream of or within, TAS PMID:11118137 | involved in, IBA
- WUS: acts upstream of or within, TAS PMID:10761929 | involved in, IBA
- BBX26: acts upstream of or within, TAS PMID:11118137 | involved in, IBA
- SOM: acts upstream of or within, TAS PMID:11118137
- AT5G47660: acts upstream of or within, TAS PMID:11118137 | involved in, IEA
- AT4G28800: acts upstream of or within, TAS PMID:11118137
- WIP4: acts upstream of or within, TAS PMID:11118137
- AT3G24490: acts upstream of or within, TAS PMID:11118137
- MYB100: acts upstream of or within, TAS PMID:11118137 | involved in, IBA; IEA
- DYT1: acts upstream of or within, TAS PMID:11118137; IMP PMID:16831835 | involved in, IBA
- MYB65: acts upstream of or within, TAS PMID:11118137 | involved in, IEA; IBA
- IDD16: acts upstream of or within, TAS PMID:11118137 | involved in, IEA
- AT3G11280: acts upstream of or within, TAS PMID:11118137 | involved in, IEA
- ILR3: acts upstream of or within, TAS PMID:11118137 | involved in, IEA
- LHW: acts upstream of or within, TAS PMID:11118137 | involved in, IEA; IBA
- TOC1: acts upstream of or within, TAS PMID:12068096; ISS PMID:10926537 | involved in, IBA
- AT5G05120: acts upstream of or within, TAS PMID:11118137
- JASON: acts upstream of or within, IEP PMID:21257792
- GIS: acts upstream of or within, TAS PMID:11118137
- SPL15: acts upstream of or within, TAS PMID:11118137
- MED21: acts upstream of or within, TAS PMID:19286969
- AT1G68240 (basic helix-loop-helix (bHLH) DNA-binding superfamily protein): involved in, IDA PMID:26973252
- ARR7: acts upstream of or within, TAS PMID:12068096 | involved in, IBA; IEA
- AT3G52440: acts upstream of or within, TAS PMID:11118137 | involved in, IEA; IBA
- AT1G32360 (Zinc finger (CCCH-type) family protein): acts upstream of or within, TAS PMID:11118137 | involved in, IEA
- AT5G62260: involved in, IDA PMID:39136690
- AT2G22750: acts upstream of or within, TAS PMID:11118137 | involved in, IBA; IEA
- MYB3R-4: acts upstream of or within, TAS PMID:11118137; IDA PMID:17287251 | involved in, IBA; IEA
- AT3G04850: acts upstream of or within, TAS PMID:11118137
- AT5G03510: acts upstream of or within, TAS PMID:11118137
- AT3G10113: acts upstream of or within, TAS PMID:11118137
- TCP8: acts upstream of or within, TAS PMID:11118137
- HRS1: acts upstream of or within, TAS PMID:11118137 | involved in, IEA
- BRCA2(IV): acts upstream of or within, IGI with NPR1, SNI1 PMID:21149701 | involved in, IBA
- AT4G29000: acts upstream of or within, TAS PMID:11118137 | involved in, IBA
- PYE (basic helix-loop-helix (bHLH) DNA-binding superfamily protein): acts upstream of or within, TAS PMID:11118137
- AT5G51910: acts upstream of or within, TAS PMID:11118137
- FVE: involved in, IMP PMID:29314758; IBA; IEA
- MYB90: acts upstream of or within, TAS PMID:11118137 | involved in, IBA
- CBP60G: involved in, IMP PMID:22466450
- ETC2: acts upstream of or within, TAS PMID:11118137 | involved in, IBA; IEA
- AT5G41920: acts upstream of or within, TAS PMID:11118137 | involved in, IBA
- AT2G24340: acts upstream of or within, TAS PMID:11118137 | involved in, IBA
- AT5G51790: acts upstream of or within, TAS PMID:11118137 | involved in, IEA
- AT4G28790: acts upstream of or within, TAS PMID:11118137
- NAC007: acts upstream of or within, TAS PMID:11118137; IMP PMID:25148240 | involved in, IEA; IBA
- MYB23: acts upstream of or within, TAS PMID:11118137 | involved in, IBA
- RGA1: acts upstream of or within, TAS PMID:11118137 | involved in, IBA
- CIA2: acts upstream of or within, IEP PMID:11549763 | involved in, IBA; IEA
- RVE2: acts upstream of or within, TAS PMID:11118137
- EPR1: acts upstream of or within, TAS PMID:11118137
- TCL1: involved in, IDA PMID:17933793; IBA
- AT5G01380: acts upstream of or within, TAS PMID:11118137 | involved in, IEA
- AT4G25210: acts upstream of or within, TAS PMID:12535344 | involved in, IEA
- AT5G51780: acts upstream of or within, TAS PMID:11118137 | involved in, IEA
- PIF3: acts upstream of or within, TAS PMID:12897250; TAS PMID:9845368 | involved in, IEA
- AT5G57150: acts upstream of or within, TAS PMID:11118137 | involved in, IBA; IEA
- PRR7: acts upstream of or within, TAS PMID:12068096 | involved in, IBA
- AT2G37650: acts upstream of or within, TAS PMID:11118137 | involved in, IBA
- AGL31: acts upstream of or within, TAS PMID:11115127 | involved in, IEA
- MYB98: acts upstream of or within, TAS PMID:10743663 | involved in, IMP PMID:17937500; IDA PMID:18410484; IBA
- ATX2: acts upstream of or within, IMP PMID:18375658 | involved in, IEA
- AREB3: acts upstream of or within, TAS PMID:11019812 | involved in, IEA
- AT2G45120: acts upstream of or within, TAS PMID:11118137 | involved in, IEA
- AT3G23020: acts upstream of or within, IGI with AT5G55580 PMID:32779277
- ZFP7: acts upstream of or within, TAS PMID:11118137
- RKD1: acts upstream of or within, TAS PMID:11118137
- AT4G01260: acts upstream of or within, TAS PMID:12535344 | involved in, IEA
- SCL5: acts upstream of or within, TAS PMID:11118137 | involved in, IBA
- NAC093: acts upstream of or within, TAS PMID:11118137 | involved in, IEA
- AT5G62610: acts upstream of or within, TAS PMID:11118137 | involved in, IEA
- PTL: acts upstream of or within, TAS PMID:11118137; IDA PMID:24889508 | involved in, IEA
- HSF A4A: acts upstream of or within, IEP PMID:24676858 | involved in, IEA
- ANAC026: acts upstream of or within, TAS PMID:11118137; IMP PMID:25148240 | involved in, IEA; IBA
- AT5G06800: acts upstream of or within, TAS PMID:11118137
- BEE1: acts upstream of or within, TAS PMID:11118137 | involved in, IEA
- AT1G10585: acts upstream of or within, TAS PMID:11118137 | involved in, IEA
- ASIL1: acts upstream of or within, TAS PMID:11118137 | involved in, IEA
- SGR5: acts upstream of or within, TAS PMID:11118137 | involved in, IEA
- LRL1: acts upstream of or within, TAS PMID:11118137 | involved in, IEA
- NF-YA2: acts upstream of or within, ISS PMID:9662544 | involved in, IEA
- TCP10: acts upstream of or within, TAS PMID:11118137
- bHLH34: acts upstream of or within, TAS PMID:11118137 | involved in, IEA
- ORC1A: acts upstream of or within, IMP PMID:19171893 | involved in, IEA
- AT3G49950: acts upstream of or within, TAS PMID:11118137 | involved in, IBA
- MYB109: acts upstream of or within, TAS PMID:11118137 | involved in, IBA; IEA
- MYB88: involved in, IMP PMID:20675570; IMP PMID:21772250; IDA PMID:24687979; IDA PMID:26578169; 1 more
- AT5G66770: acts upstream of or within, TAS PMID:11118137 | involved in, IBA
- bHLH39 (basic helix-loop-helix (bHLH) DNA-binding superfamily protein): acts upstream of or within, TAS PMID:11118137 | involved in, IEA
- IDD2 (indeterminate(ID)-domain 2): acts upstream of or within, TAS PMID:11118137 | involved in, IEA
- IDD1: acts upstream of or within, TAS PMID:11118137 | involved in, IEA
- AT4G17810: acts upstream of or within, TAS PMID:11118137 | involved in, IEA
- AT1G26610: acts upstream of or within, TAS PMID:11118137
- CIB5: acts upstream of or within, TAS PMID:11118137 | involved in, IEA
- AT5G64220: acts upstream of or within, TAS PMID:12218065
- AT5G05550: acts upstream of or within, TAS PMID:11118137 | involved in, IEA
- NAC101: acts upstream of or within, TAS PMID:16103214 | involved in, IEA
- AT5G04760: acts upstream of or within, TAS PMID:11118137 | involved in, IBA; IEA
- ERF7: acts upstream of or within, TAS PMID:11118137; TAS PMID:11487705 | involved in, IEA; IBA
- FLP: involved in, IMP PMID:20675570; IMP PMID:21772250; IDA PMID:24687979; IDA PMID:26578169; 1 more
- PCL1: acts upstream of or within, TAS PMID:11118137 | involved in, IEA
- ARF13: acts upstream of or within, TAS PMID:11118137 | involved in, IEA; IBA
- WRKY70: involved in, IMP PMID:17313163; IEA; IBA
- AT5G65320: acts upstream of or within, TAS PMID:11118137
- AGL85: acts upstream of or within, TAS PMID:11118137 | involved in, IEA
- AT3G16350 (Homeodomain-like superfamily protein): acts upstream of or within, TAS PMID:11118137 | involved in, IEA
- IDD12: acts upstream of or within, TAS PMID:11118137 | involved in, IEA
- DOF1: acts upstream of or within, TAS PMID:11118137 | involved in, IEA; IBA
- AT4G26030: acts upstream of or within, TAS PMID:11118137
- AT1G47655: acts upstream of or within, TAS PMID:11118137 | involved in, IEA; IBA
- TLP9: acts upstream of or within, TAS PMID:11118137 | involved in, IEA
- ELF6: acts upstream of or within, TAS PMID:11118137 | involved in, IEA
- HBI1: acts upstream of or within, TAS PMID:11118137 | involved in, IEA
- ERF12: acts upstream of or within, TAS PMID:11487705 | involved in, IEA; IBA
- BEH2: acts upstream of or within, TAS PMID:11970900 | involved in, IBA; IEA
- NAC064 (NAC domain containing protein 64): acts upstream of or within, TAS PMID:11118137 | involved in, IEA
- TLP1: acts upstream of or within, TAS PMID:11118137 | involved in, IEA
- AT1G76510: acts upstream of or within, TAS PMID:11118137 | involved in, IEA
- EDA31: acts upstream of or within, TAS PMID:11118137 | involved in, IEA
- ASL1: acts upstream of or within, IMP PMID:15821980 | involved in, IBA
- bHLH071: acts upstream of or within, TAS PMID:11118137
- NF-YB4: acts upstream of or within, TAS PMID:11118137 | involved in, IEA
- KNU: acts upstream of or within, TAS PMID:11118137
- VND1: acts upstream of or within, TAS PMID:11118137; IMP PMID:25148240 | involved in, IEA; IBA
- AT1G19040: acts upstream of or within, TAS PMID:11118137 | involved in, IEA
- AT3G13040: acts upstream of or within, TAS PMID:11118137
- TRY: acts upstream of or within, TAS PMID:11118137 | involved in, IBA; IEA
- ARR6: acts upstream of or within, TAS PMID:12068096 | involved in, IBA; IEA
- BZIP17: acts upstream of or within, IDA PMID:17662035 | involved in, IEA
- AT4G01460: acts upstream of or within, TAS PMID:11118137 | involved in, IEA
- BEE2: acts upstream of or within, TAS PMID:11118137 | involved in, IEA
- AT5G41030: acts upstream of or within, TAS PMID:11118137
- AT4G30180: acts upstream of or within, TAS PMID:11118137; TAS PMID:12897250 | involved in, IEA; IBA
- AT2G38090: acts upstream of or within, TAS PMID:11118137 | involved in, IEA
- AT4G20970: acts upstream of or within, TAS PMID:11118137 | involved in, IEA
- AT1G60380: acts upstream of or within, TAS PMID:11118137 | involved in, IEA
- AT5G20170: involved in, IMP PMID:35220621
- AT1G29950: acts upstream of or within, TAS PMID:12897250
- ARF9: acts upstream of or within, TAS PMID:10318972 | involved in, IEA; IBA
- SCL1: acts upstream of or within, TAS PMID:11118137 | involved in, IBA
- AT3G04450: acts upstream of or within, TAS PMID:11118137
- AGL41: acts upstream of or within, TAS PMID:11118137
- AT1G60340: acts upstream of or within, TAS PMID:11118137 | involved in, IEA
- BBX13: acts upstream of or within, TAS PMID:11118137 | involved in, IBA; IEA
- BT2: acts upstream of or within, TAS PMID:10748221 | involved in, IEA
- AT3G12910: acts upstream of or within, TAS PMID:11118137 | involved in, IEA; IBA
- AT1G31310: acts upstream of or within, TAS PMID:11118137
- PIF7: acts upstream of or within, TAS PMID:11118137
- HAM2: acts upstream of or within, TAS PMID:11118137 | involved in, IBA; IEA
- TCP14: acts upstream of or within, TAS PMID:11118137
- AT3G06590: acts upstream of or within, IMP PMID:24009530 | involved in, IEA; IBA
- CZF1 (zinc finger (CCCH-type) family protein): acts upstream of or within, TAS PMID:11118137 | involved in, IEA
- AT2G43140: acts upstream of or within, TAS PMID:11118137 | involved in, IEA
- AT3G46600: acts upstream of or within, TAS PMID:11118137 | involved in, IBA
- AT3G07340: acts upstream of or within, TAS PMID:11118137 | involved in, IEA
- MYB55: acts upstream of or within, TAS PMID:11118137 | involved in, IBA; IEA
- SNZ (Integrase-type DNA-binding superfamily protein): acts upstream of or within, TAS PMID:7756828 | involved in, IEA; IBA
- PIL5: acts upstream of or within, IMP PMID:17449805 | involved in, IEA
- DAZ3: acts upstream of or within, TAS PMID:11118137
- AT3G56770 (basic helix-loop-helix (bHLH) DNA-binding superfamily protein): acts upstream of or within, TAS PMID:11118137 | involved in, IEA
- AT4G38340: acts upstream of or within, TAS PMID:11118137
- RR3: acts upstream of or within, TAS PMID:12068096 | involved in, IBA
- DOF4.5: acts upstream of or within, TAS PMID:11118137 | involved in, IEA; IBA
- NPH4 (Transcriptional factor B3 family protein / auxin-responsive factor AUX/IAA-like protein): acts upstream of or within, TAS PMID:10318972 | involved in, IEA; IBA
- AT1G22490: acts upstream of or within, TAS PMID:11118137 | involved in, IEA
- AT1G43330: acts upstream of or within, TAS PMID:11118137
- TOE3: acts upstream of or within, TAS PMID:7756828 | involved in, IEA; IBA
- AT2G40260: acts upstream of or within, TAS PMID:11118137 | involved in, IEA
- BIM3 (BES1-interacting Myc-like protein 3): acts upstream of or within, TAS PMID:11118137
- AT1G64620: acts upstream of or within, TAS PMID:11118137 | involved in, IEA
- MEE47: acts upstream of or within, TAS PMID:11118137
- TLP11 (tubby like protein 11): acts upstream of or within, TAS PMID:11118137 | involved in, IEA
- STK: acts upstream of or within, IMP PMID:27624758 | involved in, IEA
- DOF2.4: acts upstream of or within, TAS PMID:11118137 | involved in, IEA; IBA
- UNE12: acts upstream of or within, TAS PMID:11118137 | involved in, IEA
- ZAT7: acts upstream of or within, TAS PMID:11118137
- GLC: acts upstream of or within, IMP PMID:17965055
- ZFP4 (zinc finger protein 4): acts upstream of or within, TAS PMID:11118137
- DOF4.3: acts upstream of or within, TAS PMID:11118137 | involved in, IEA; IBA
- RBE: acts upstream of or within, TAS PMID:11118137 | involved in, IBA; IEA
- MYB73: involved in, IDA PMID:23809151; IDA PMID:24894996; IBA
- AT3G16940: acts upstream of or within, TAS PMID:12218065 | involved in, IEA
- TMO6 (TARGET OF MONOPTEROS 6): acts upstream of or within, TAS PMID:11118137 | involved in, IEA; IBA
- PRR3: acts upstream of or within, TAS PMID:12068096 | involved in, IBA
- DPA4: acts upstream of or within, TAS PMID:11118137
- BBX12: acts upstream of or within, TAS PMID:11118137 | involved in, IBA; IEA
- GI: acts upstream of or within, IDA PMID:17872410
- NAC061: acts upstream of or within, TAS PMID:11118137 | involved in, IEA; IBA
- PRR5: acts upstream of or within, TAS PMID:12068096 | involved in, IBA
- TLP10: acts upstream of or within, TAS PMID:11118137 | involved in, IEA
- BT3: acts upstream of or within, TAS PMID:10748221 | involved in, IEA
- AT5G65100 (Ethylene insensitive 3 family protein): acts upstream of or within, TAS PMID:11118137 | involved in, IEA
- ARR3: acts upstream of or within, TAS PMID:12068096 | involved in, IBA; IEA
- BBX29 (B-box type zinc finger family protein): acts upstream of or within, TAS PMID:11118137
- AT1G01260: acts upstream of or within, TAS PMID:11118137 | involved in, IEA; IBA
- MYB49: acts upstream of or within, TAS PMID:11118137 | involved in, IEA
- PKDM7D: acts upstream of or within, TAS PMID:11118137 | involved in, IEA
- SCL8: acts upstream of or within, TAS PMID:11118137 | involved in, IBA
- AT5G28040: acts upstream of or within, TAS PMID:12535344 | involved in, IEA
- AT1G26590: acts upstream of or within, TAS PMID:11118137
- AT3G19500: acts upstream of or within, TAS PMID:11118137 | involved in, IEA
- CYCH;1: acts upstream of or within, IEP PMID:23656895
- TCP17: acts upstream of or within, TAS PMID:11118137
- MYB42: acts upstream of or within, TAS PMID:11118137 | involved in, IEA
- BEH3: acts upstream of or within, TAS PMID:11970900 | involved in, IBA; IEA
- ATDOF4.2: acts upstream of or within, TAS PMID:11118137 | involved in, IEA; IBA
- SPL2: acts upstream of or within, TAS PMID:11118137
- AT1G26790: acts upstream of or within, TAS PMID:11118137 | involved in, IEA
- AT5G15480: acts upstream of or within, TAS PMID:11118137
- AT2G22760: acts upstream of or within, TAS PMID:11118137 | involved in, IBA
- LHY: acts upstream of or within, TAS PMID:11118137
- SPL7 (squamosa promoter binding protein-like 7): acts upstream of or within, TAS PMID:11118137; IPI with MIR398b, MIR398c PMID:19122104 | involved in, IDA PMID:24335506
- AT2G28200: acts upstream of or within, TAS PMID:11118137
- AT5G16470: acts upstream of or within, TAS PMID:11118137 | involved in, IEA
- AT4G08250: acts upstream of or within, TAS PMID:11118137 | involved in, IBA
- MYB22: acts upstream of or within, TAS PMID:11118137 | involved in, IEA
- TCP15: acts upstream of or within, TAS PMID:11118137
- AT4G16610: acts upstream of or within, TAS PMID:11118137 | involved in, IEA
- LZF1: acts upstream of or within, TAS PMID:11118137 | involved in, IBA; IEA
- SPL13A: acts upstream of or within, TAS PMID:11118137
- SPL10: acts upstream of or within, TAS PMID:11118137
- BBX32: acts upstream of or within, TAS PMID:11118137 | involved in, IBA
- ARR9: acts upstream of or within, TAS PMID:12068096 | involved in, IBA
- CRC: acts upstream of or within, TAS PMID:11118137
- AT2G47890: acts upstream of or within, TAS PMID:11118137 | involved in, IBA; IEA
- ABO3: acts upstream of or within, TAS PMID:11118137 | involved in, IEA
- AT1G14600: acts upstream of or within, TAS PMID:11118137
- HEC1: acts upstream of or within, TAS PMID:11118137 | involved in, IEA; IBA
- AT3G54390: acts upstream of or within, TAS PMID:11118137
- HB4: acts upstream of or within, IMP PMID:19392702 | involved in, IEA; IBA
- GATA14: acts upstream of or within, TAS PMID:11118137 | involved in, IEA
- ZFP2: acts upstream of or within, TAS PMID:11118137
- AT3G57800: acts upstream of or within, TAS PMID:11118137 | involved in, IEA
- AT5G14280: acts upstream of or within, TAS PMID:12535344 | involved in, IEA
- TCP9: acts upstream of or within, TAS PMID:11118137
- TCP11: acts upstream of or within, TAS PMID:11118137
- SPCH: acts upstream of or within, TAS PMID:11118137 | involved in, IEA
- RR5: acts upstream of or within, TAS PMID:12068096 | involved in, IBA; IEA
- MYB25: acts upstream of or within, TAS PMID:11118137 | involved in, IBA
- AT4G37180: acts upstream of or within, TAS PMID:11118137 | involved in, IEA
- AT5G48470: involved in, IMP PMID:24132784; IEA; IBA
- WRKY2: acts upstream of or within, IMP PMID:21316593 | involved in, IEA; IBA
- AT5G43540 (C2H2 and C2HC zinc fingers superfamily protein): acts upstream of or within, TAS PMID:11118137 | involved in, IBA; IEA
- OBP2: acts upstream of or within, TAS PMID:11118137 | involved in, IEA; IBA
- EIL3: acts upstream of or within, TAS PMID:11118137
- NF-YB12: acts upstream of or within, TAS PMID:11118137
- UFO: acts upstream of or within, IDA PMID:18287201 | involved in, IBA
- BZR1: acts upstream of or within, TAS PMID:11970900 | involved in, IEA
- GIS2: acts upstream of or within, TAS PMID:11118137
- BBM: acts upstream of or within, TAS PMID:8742706 | involved in, IEA; IBA
- AT5G61470: acts upstream of or within, TAS PMID:11118137 | involved in, IEA
- NTL9: acts upstream of or within, TAS PMID:11118137 | involved in, IEA; IBA
- AT2G44730: acts upstream of or within, TAS PMID:11118137
- NF-YB1: acts upstream of or within, ISS PMID:9662544 | involved in, IEA
- HEC3: acts upstream of or within, TAS PMID:11118137 | involved in, IEA; IBA
- AT3G17100: acts upstream of or within, TAS PMID:11118137 | involved in, IEA; IBA
- AT1G63100: acts upstream of or within, TAS PMID:11118137 | involved in, IBA
- AT5G58620 (zinc finger (CCCH-type) family protein): acts upstream of or within, TAS PMID:11118137 | involved in, IEA
- AP2: acts upstream of or within, TAS PMID:7919989 | involved in, IEA; IBA
- PTAC6: involved in, IDA PMID:31128276; IBA
- AT4G26630 (DEK domain-containing chromatin associated protein): involved in, IMP PMID:25387881; IBA
- bbx23: acts upstream of or within, TAS PMID:11118137 | involved in, IBA; IEA
- FBH3: acts upstream of or within, TAS PMID:11118137 | involved in, IEA
- FD: involved in, IDA PMID:16099979; IEA
- AT3G58630: acts upstream of or within, TAS PMID:11118137 | involved in, IEA
- ARF22: acts upstream of or within, TAS PMID:11118137 | involved in, IEA; IBA
- AT1G35560: acts upstream of or within, TAS PMID:11118137
- AT2G28510: acts upstream of or within, TAS PMID:11118137 | involved in, IEA; IBA
- AT2G40200: acts upstream of or within, TAS PMID:11118137 | involved in, IEA
- MYC3: acts upstream of or within, TAS PMID:11118137 | involved in, IEA; IBA
- UNE10: acts upstream of or within, TAS PMID:11118137
- DRNL: acts upstream of or within, IMP PMID:17056621 | involved in, IEA; IBA
- bHLH104: acts upstream of or within, TAS PMID:11118137 | involved in, IEA
- AIB: acts upstream of or within, TAS PMID:11118137 | involved in, IEA; IBA

GO term: regulation of DNA-templated transcription
Any process that modulates the frequency, rate or extent of cellular DNA-templated transcription.
Identifier: GO:0006355
Synonyms: regulation of cellular transcription, DNA-dependent; regulation of transcription, DNA-dependent; regulation of transcription, DNA-templated
Parent terms: is a regulation of gene expression; is a regulation of RNA biosynthetic process
Regulates: regulates DNA-templated transcription
Child terms with annotated genes: regulation of transcription by RNA polymerase I (6); regulation of transcription by RNA polymerase II (639); regulation of transcription by RNA polymerase III (4); regulation of DNA-templated transcription elongation (52); negative regulation of DNA-templated transcription (296); positive regulation of DNA-templated transcription (582); carbon catabolite regulation of transcription (1); regulation of transcription by glucose (2); regulation of antisense RNA transcription (1); regulation of miRNA transcription (5); regulation of transcription by RNA polymerase V (1); regulation of DNA-templated transcription initiation (23)
